# Response to Yeast (GO:0001878)

Organism: Homo sapiens
Source: Enrichr library GO Biological Process 2026
Set type: genes annotated to a Gene Ontology biological process
Resource: http://www.geneontology.org/

Genes (11):
- ADM (adrenomedullin)
- ANG (angiogenin)
- APP (amyloid beta precursor protein)
- CALCA (calcitonin related polypeptide alpha)
- CAMP (cathelicidin antimicrobial peptide)
- CLEC6A (C-type lectin domain containing 6A)
- CLEC7A (C-type lectin domain containing 7A)
- NPY (neuropeptide Y)
- PLCG2 (phospholipase C gamma 2)
- TAC1 (tachykinin precursor 1)
- VIP (vasoactive intestinal peptide)
